microRNA set: NONMMUG010480
Species: Mus musculus
Database: miEAA, NPInter mature

microRNAs (2):
- mmu-miR-335-5p
- mmu-miR-425-5p
